Organism: Homo sapiens
Source: Harmonizome dataset HMDB Metabolites of Enzymes
Set type: metabolite
Association: protein-metabolite associations by manual literature curation
Measurement: association by literature curation

Genes (120):
- AGK (acylglycerol kinase)
- AKAP13 (A-kinase anchoring protein 13)
- ARAF (A-Raf proto-oncogene, serine/threonine kinase)
- ARHGAP29 (Rho GTPase activating protein 29)
- ARHGAP45 (Rho GTPase activating protein 45)
- ARHGEF2 (Rho/Rac guanine nucleotide exchange factor 2)
- ARHGEF28 (Rho guanine nucleotide exchange factor 28)
- AWAT1 (acyl-CoA wax alcohol acyltransferase 1)
- AWAT2 (acyl-CoA wax alcohol acyltransferase 2)
- BRAF (B-Raf proto-oncogene, serine/threonine kinase)
- CDC42BPA (CDC42 binding protein kinase alpha)
- CDC42BPB (CDC42 binding protein kinase beta)
- CDC42BPG (CDC42 binding protein kinase gamma)
- CDIPT (CDP-diacylglycerol--inositol 3-phosphatidyltransferase)
- CDS1 (CDP-diacylglycerol synthase 1)
- CDS2 (CDP-diacylglycerol synthase 2)
- CEL (carboxyl ester lipase)
- CHN1 (chimerin 1)
- CHN2 (chimerin 2)
- CHPT1 (choline phosphotransferase 1)
- CIT (citron rho-interacting serine/threonine kinase)
- DAGLA (diacylglycerol lipase alpha)
- DAGLB (diacylglycerol lipase beta)
- DEF8 (differentially expressed in FDCP 8 homolog)
- DGAT1 (diacylglycerol O-acyltransferase 1)
- DGAT2 (diacylglycerol O-acyltransferase 2)
- DGAT2L6 (diacylglycerol O-acyltransferase 2 like 6)
- DGKA (diacylglycerol kinase alpha)
- DGKB (diacylglycerol kinase beta)
- DGKD (diacylglycerol kinase delta)
- DGKE (diacylglycerol kinase epsilon)
- DGKG (diacylglycerol kinase gamma)
- DGKH (diacylglycerol kinase eta)
- DGKI (diacylglycerol kinase iota)
- DGKK (diacylglycerol kinase kappa)
- DGKQ (diacylglycerol kinase theta)
- DGKZ (diacylglycerol kinase zeta)
- GAL3ST1 (galactose-3-O-sulfotransferase 1)
- GMIP (GEM interacting protein)
- KSR1 (kinase suppressor of ras 1)
- KSR2 (kinase suppressor of ras 2)
- LIPC (lipase C, hepatic type)
- LIPE (lipase E, hormone sensitive type)
- LIPF (lipase F, gastric type)
- LIPG (lipase G, endothelial type)
- LPL (lipoprotein lipase)
- MOGAT1 (monoacylglycerol O-acyltransferase 1)
- MOGAT2 (monoacylglycerol O-acyltransferase 2)
- MOGAT3 (monoacylglycerol O-acyltransferase 3)
- MYO9A (myosin IXA)
- MYO9B (myosin IXB)
- PCYT1A (phosphate cytidylyltransferase 1A, choline)
- PDZD8 (PDZ domain containing 8)
- PGS1 (phosphatidylglycerophosphate synthase 1)
- PITPNM1 (phosphatidylinositol transfer protein membrane associated 1)
- PLCB1 (phospholipase C beta 1)
- PLCB2 (phospholipase C beta 2)
- PLCB3 (phospholipase C beta 3)
- PLCB4 (phospholipase C beta 4)
- PLCD1 (phospholipase C delta 1)
- PLCD3 (phospholipase C delta 3)
- PLCD4 (phospholipase C delta 4)
- PLCE1 (phospholipase C epsilon 1)
- PLCG1 (phospholipase C gamma 1)
- PLCG2 (phospholipase C gamma 2)
- PLCH1 (phospholipase C eta 1)
- PLCH2 (phospholipase C eta 2)
- PLCZ1 (phospholipase C zeta 1)
- PLEKHM1 (pleckstrin homology and RUN domain containing M1)
- PLEKHM1P1 (pleckstrin homology and RUN domain containing M1 pseudogene 1)
- PLEKHM3 (pleckstrin homology domain containing M3)
- PLPP1 (phospholipid phosphatase 1)
- PLPP2 (phospholipid phosphatase 2)
- PLPP3 (phospholipid phosphatase 3)
- PNLIP (pancreatic lipase)
- PNLIPRP1 (pancreatic lipase related protein 1)
- PNLIPRP2 (pancreatic lipase related protein 2 (gene/pseudogene))
- PNLIPRP3 (pancreatic lipase related protein 3)
- PNPLA2 (patatin like domain 2, triacylglycerol lipase)
- PNPLA3 (patatin like domain 3, 1-acylglycerol-3-phosphate O-acyltransferase)
- PNPLA4 (patatin like domain 4, phospholipase and triacylglycerol lipase)
- PRKCA (protein kinase C alpha)
- PRKCB (protein kinase C beta)
- PRKCD (protein kinase C delta)
- PRKCE (protein kinase C epsilon)
- PRKCG (protein kinase C gamma)
- PRKCH (protein kinase C eta)
- PRKCI (protein kinase C iota)
- PRKCQ (protein kinase C theta)
- PRKCZ (protein kinase C zeta)
- PRKD1 (protein kinase D1)
- PRKD2 (protein kinase D2)
- PRKD3 (protein kinase D3)
- RACGAP1 (Rac GTPase activating protein 1)
- RAF1 (Raf-1 proto-oncogene, serine/threonine kinase)
- RAPGEF2 (Rap guanine nucleotide exchange factor 2)
- RASGRP1 (RAS guanyl releasing protein 1)
- RASGRP2 (RAS guanyl releasing protein 2)
- RASGRP3 (RAS guanyl releasing protein 3)
- RASGRP4 (RAS guanyl releasing protein 4)
- RASSF1 (Ras association domain family member 1)
- RASSF5 (Ras association domain family member 5)
- ROCK1 (Rho associated coiled-coil containing protein kinase 1)
- ROCK2 (Rho associated coiled-coil containing protein kinase 2)
- SGMS1 (sphingomyelin synthase 1)
- SGMS2 (sphingomyelin synthase 2)
- SNTG1 (syntrophin gamma 1)
- STAC (SH3 and cysteine rich domain)
- STAC2 (SH3 and cysteine rich domain 2)
- STAC3 (SH3 and cysteine rich domain 3)
- TNS2 (tensin 2)
- TRPC3 (transient receptor potential cation channel subfamily C member 3)
- TRPC6 (transient receptor potential cation channel subfamily C member 6)
- TRPC7 (transient receptor potential cation channel subfamily C member 7)
- UNC13A (unc-13 homolog A)
- UNC13B (unc-13 homolog B)
- UNC13C (unc-13 homolog C)
- VAV1 (vav guanine nucleotide exchange factor 1)
- VAV2 (vav guanine nucleotide exchange factor 2)
- VAV3 (vav guanine nucleotide exchange factor 3)

Gene list: DG(20:5(5Z,8Z,11Z,14Z,17Z)/18:2(9Z,12Z)/0:0)
Link: http://www.hmdb.ca/metabolites/HMDB07567
